Pathway: TCR
Species: Homo sapiens
Database: NetPath, ConsensusPathDB

Genes (243):
ABL1, ACBD6, ACLY, ACP1, ACTA1, ACTR10, ADA, ADAM9, AHCY, AKT1, ANXA11, ANXA2, ARHGAP35, ARHGDIB, ARHGEF2, ARHGEF6, ARHGEF7, ATF2, ATP1A1, ATP1A3, BCL10, BDH1, BMF, C9orf78, CABIN1,
CALM1, CALM2, CALM3, CARD11, CASKIN2, CBL, CBLB, CCT8, CD2, CD247, CD28, CD2AP, CD3D, CD3E, CD3G, CD4, CD5, CD7, CD80, CD82, CD84, CD86, CD8A, CDK1, CEBPB,
CGN, CHUK, CLTC, CREB1, CREBBP, CRK, CRKL, CTLA4, CTNNB1, CYFIP1, DBNL, DDX3X, DDX49, DEF6, DGKA, DIAPH1, DNAJB1, DNM2, DOCK2, DOK1, DOK2, DPYSL2, DUSP3, DYRK1A, DYRK1B,
EGR1, EIF3M, ELMO1, ELP3, ENAH, ENO2, EPHA3, EPRS1, ERBIN, EVL, FCRL3, FER, FLNB, FYB1, FYN, G6PD, GAB2, GDI2, GIT2, GOLGA5, GRAP, GRAP2, GRB2, GSK3B, HDAC7,
HGS, HNRNPH3, HOMER3, HSP90AB1, ICOS, IKBKB, INPP5D, ITK, ITPR1, ITSN2, JAK3, KHDRBS1, KIRREL1, LAT, LAX1, LCK, LCP2, LDHA, LDHB, LNPEP, LPXN, LY9, LYN, MALT1, MAP2K1,
MAP2K2, MAP4K1, MAPK1, MAPK11, MAPK14, MAPK3, MAPK7, MAPK8, MAPK9, MPZL1, MSL2, MTMR10, MUC1, NCK1, NEDD9, NFAM1, NFATC1, NFATC2, NFKB1, NFKBIA, NFKBIB, NUCLEOLIN, OGN, PAG1, PAK1,
PARD3, PECAM1, PGAM1, PGM1, PHLDB3, PI4KA, PIK3AP1, PIK3C2B, PIK3R1, PIK3R2, PKM, PKP4, PLCG1, PLCG2, PPP3CB, PRKCD, PRKCQ, PRKD1, PRKD2, PRP4K, PSTPIP1, PTK2, PTK2B, PTPN11, PTPN12,
PTPN22, PTPN3, PTPN6, PTPRA, PTPRC, PTPRH, PTTG1IP, PXN, R3HCC1L, RAF1, RAN, RAP1A, RAPGEF1, RASA1, RASGRP1, RASGRP2, RELA, RIPK2, RPS6KB1, SDCBP, SH2B3, SH2D2A, SH2D3C, SH3BP2, SHB,
SHC1, SIT1, SKAP1, SKAP2, SLA, SLA2, SLAMF6, SNRNP70, SOS1, SOS2, SRC, STAM2, STAT1, STK39, STK4, SYK, TEC, TFRC, TRA, TRAT1, TRB, TRIM25, TSG101, TUBA1A, TUBA4A,
TUBB, TXK, TXNRD1, UBASH3B, UNC119, VASP, VAV1, VAV2, VAV3, VPS16, WAS, WDR1, WIPF1, YWHAQ, YWHAZ, ZAP70, ZDHHC17, ZNF404
